Organism: Drosophila melanogaster
Source: FlyEnrichr library GO Biological Process 2018
Set type: genes annotated to a Gene Ontology biological process

Genes (15):
aPKC, DCTN1-p150, Dhc64C, Dlish, ds, dsh, fj, ft, fz, l(2)gl, mts, scrib, sgg, slmb, yrt

Gene set: establishment of epithelial cell polarity (GO:0090162)
